# TCF7 (transcription factor 7) (part 1 of 2)

Organism: Homo sapiens
Source: UniBind robust binding sites
Method: ChIP-seq peaks with a well-placed motif match, within 1000 bases of a transcription start site; from most of the collection's experiments

Genes with a site, most supported first (4785):
ATF1, AAAS, CALM2, NAMPT, NAMPT-AS1, ZNF703, TMEM51, TMEM51-AS1, ENSG00000232298, ENSG00000289377, FAM76B, CEP57, ALG9, BCL9L, TSPAN8, LGR5, TNFRSF19, SUCLA2, LINC02314, MC1R, MIR10A, AXIN2, TGIF1, ENSG00000262001, ENSG00000273269,
TMEM177, BAZ2B, BAZ2B-AS1, SP5, LINC01124, HECW2-AS1, ENSG00000226580, LEF1-AS1, ZNF827, ANKRD55-AS1, HSPA4, AC113410.4, CSNK1A1, NUDT3, MIR7114, LINC00339, LINC01635, ENSG00000289694, PPIH, RNU5E-6P, LINC01144, MTF2, RBM15, RBM15-AS1, ENSG00000226419,
FALEC, ARNT, RPS27, SSR2, LOC105371729, MDM4, ELK4, NEK2-DT, GUK1, ENSG00000289057, LINC01348, SNORD3J, PALD1, ADK, AP3M1, SLC25A28, ENSG00000260475, CUEDC2, ACTR1A, GSTO1, KCNQ1-AS1, PPFIBP2, AMBRA1, TALAM1, PAAF1,
COA4, OLR1, RESF1, ENSG00000255760, YAF2, PPHLN1, NR4A1, ENSG00000289852, SUCLA2-AS1, ZNF219, SLC7A8, PSMA6, RN7SL2, AL627171.1, ENSG00000282885, AL163953.1, CIPC, ENSG00000259164, CCDC85C, MEIS2, ENSG00000288808, DTWD1, FAM227B, ARPP19, VPS13C,
ENSG00000259251, CLPX, DENND4A, TLE3, ABHD2, AC013565.3, RN7SL363P, CHD2, MIR3175, NR2F2, CPPED1, TBX6, NKD1, CNOT1, IST1, SLC38A8, MED1, LOC105371773, PHOSPHO1, FLJ40194, MSI2, SRSF1, ENSG00000266086, ENSG00000279069, ENSG00000227036,
SEPTIN9, CTIF, LMAN1, ZNF441, CLEC4OP, ENSG00000288618, TPM4, PROSER3, AKT2, HNRNPUL1, ID2-AS1, ENSG00000242136, YWHAQ, AC023137.1, EIF2B4, SNX17, NRBP1, AC104695.4, PCBP1, PCBP1-AS1, RNU2-63P, LOC105374852, LINC01101, SMPD4BP, MZT2A,
SP9, MOB4, BCS1L, ZNF142, ZCCHC3, PFDN4, ZBP1, NELFCD, ENSG00000285091, LOC105372710, RUNX1-AS1, ZNRF3-AS1, RPL15, NKIRAS1, SEC22C, NKTR, ARHGAP31, BCL6, ENSG00000289331, ENSG00000290021, LOC124909475, DHX15, SRD5A3, ENSG00000288695, CLOCK,
CEP135, PAICS, SCARB2, LIN54, COPS4, AFF1, RPL34, RPL34-DT, LOC101927259, FBXO8, CEP44, DAP, DAP-DT, C5orf34, AC114956.1, ZSWIM6, ENSG00000288936, TCF7, FGF18, RNF44, RPS25P7, ENSG00000290055, ZSCAN12, LINC01623, SNRPC,
CCND3, TAF8, DST, LCA5, AL391840.3, HINT3, BCLAF1, LOC124901408, TMEM181, TNRC18, ENSG00000290091, SP8, ENSG00000253552, ANKIB1, KRIT1, ENSG00000285953, ENSG00000289027, PEX1, RBM48, CDK6, CDK6-AS1, IMMP2L, SSBP1, WEE2-AS1, ZNF775,
KCNH2, CDK5, SLC4A2, TTI2, SNORD13, BRF2, PCAT2, CCAT2, CDC14B, UXT, UXT-AS1, MAGED2, RBM41, GPR153, RERE, DHRS3, AC254633.1, ENSG00000288927, AL590644.1, EIF4G3, LINC02596, KDM1A, TEX46, HMGCL, GRHL3,
PAQR7, ARID1A, ENSG00000290006, LDC1P, ZNF362, FOXJ3, HYI, HYI-AS1, ATP6V0B, RNU5D-1, DYNLT4, ENSG00000290041, MAGOH, MAGOH-DT, NDC1, FGGY, HSD52, LMO4, ABCD3, AC118469.2, AL450468.2, PTGFRN, POLR3C, RNF115, LOC124904613,
EFNA1, GBA1, OLFML2B, SLC19A2, Z99572.1, LHX4, HMCN1, LOC124904478, LINC00862, PPP1R12B, ENSG00000203706, RCOR3, SLC30A1, NEK2, AC092803.1, AC092803.4, LINC02817, MIA3, LOC101927143, LIN9, H2BC27P, RNA5SP18, COX20, BX323046.2, ENSG00000289920,
FAM107B, SUV39H2, ENSG00000272853, ARL5B, ENSG00000232624, KIF5B, Y_RNA, ZNF248, ENSG00000236514, ZNF33A, BMS1, ZWINT, LOC124902546, TFAM, LOC124902444, DNAJC9-AS1, SEC24C, LOC124902453, ZNF503, ZNF503-AS2, AC010997.3, CCSER2, PTEN, TRIM8, SH3PXD2A,
ITPRIP, ACSL5, ENSG00000279315, TCF7L2, PRDX3, RNU6-728P, C10orf90, BET1L, TOLLIP, SMPD1, UEVLD, CKAP5, LRP4-AS1, CTNND1, LPXN, PATL1, RN7SKP192, LRRC10B, MIR4488, NXF1, WDR74, SLC3A2, SNX15, RBM4, PPP6R3,
CCND1, ME3, CCDC82, JRKL, TMEM123, ATM, CFAP68, FDXACB1, ENSG00000258529, C2CD2L, ARHGEF12, GALNT8, GAU1, EMG1, PHB2, ENSG00000290146, ETV6, EMP1, H4C16, AC087239.1, ENSG00000289928, SINHCAF, FLJ13224, SLC38A2, SLC38A2-AS1,
KMT2D, TUBA1B, ENSG00000258017, TMBIM6, NFE2, MIRLET7IHG, AC048341.2, RAB3IP, ENSG00000257512, SOCS2, SOCS2-AS1, AMDHD1, CCDC38, PAFAH1B2P2, LINC02453, HSP90B1, TTC41P, MIR3652, APPL2, AC078874.1, VPS29, RAD9B, ENSG00000278993, SH2B3, TBX3,
LOC124900329, AC026765.2, P2RX4, ENSG00000289302, ENSG00000215483, MRPS31, GTF2F2, NUDT15, AL442067.1, ENSG00000259003, ENSG00000259054, AL161665.2, NFKBIA, FOXA1, FKBP3, AP5M1, EXOC5, LRRC9, PPP2R5E, ENSG00000261242, SGPP1, ENSG00000258623, PSEN1, LINC02288, AL132801.1,
KLF13, AQR, NDUFAF1, ZNF106, FRMD5, SPPL2A, MYO5A, PYGO1, ENSG00000285805, MINDY2, MINDY2-DT, ENSG00000240163, USP3, HERC1, SNX1, PLEKHO2, ENSG00000249240, SMAD3, ENSG00000259347, SMAD3-AS1, UBL7, UBL7-DT, MAN2C1, ENSG00000260274, POLG,
POLG-DT, ZNF710, LOC105370969, TARS3, JPT2, RNPS1, ENSG00000260778, LINC00921, ENSG00000290183, ALDOA, AC093512.1, ZNF688, AC002310.2, AC074050.2, CLUHP3, NOD2, ENSG00000287909, CX3CL1, CFAP20, ENSG00000260927, HSF4, CDH3, DDX19B, ENSG00000260537, MTSS2,
ENSG00000279591, ENSG00000260498, GLOD4, MRM3, MNT, ZZEF1, CYB5D2, ENSG00000261863, GABARAP, ENSG00000279641, SLC2A4, ZBTB4, ENSG00000181222, SHBG, SAT2, VAMP2, CDK5R1, RFFL, AP2B1, MLLT6, ENSG00000244086, CDK12, IKZF3, PSMD3, NR1D1,
ETV4, HEXIM2, ENSG00000224505, GOSR2, ENSG00000261886, ENSG00000262633, HOXB3, HOXB9, ZNF652, LUC7L3, CUEDC1, AC015813.1, TSPOAP1-AS1, SUPT4H1, RNF43, TACO1, DDX5, RNA5SP448, SLC16A5, C1QTNF1-AS1, CARD14, SLC25A10, CSNK1D, ENSG00000287737, NARF,
NARF-AS2, ENSG00000266575, RAB12, NAPG, ENSG00000263682, CHMP1B, GNAL, AP005137.2, RNF125, ENSG00000263917, INO80C, ENSG00000267140, ENSG00000289891, NARS1, ATP8B1-AS1, LOC124900406, PTGR3, ENSG00000267736, CIRBP, TCF3, TLE6, DPP9, UHRF1, ENSG00000284490, FCER2,
CERS4, RAVER1, AC114271.1, SMARCA4, ZNF823, PRDX2, THSD8, MIR1199, ENSG00000266913, ZNF567, ENSG00000225975, TSLIG3C, BLVRB, TGFB1, TMEM91, ENSG00000267282, NKPD1, PPP1R13L, ERCC1, ENSG00000267335, CGB1, ZNF615, ZNF581, ENSG00000236790, ID2,
MBOAT2, ENSG00000290023, ROCK2, LOC105374378, BABAM2, RBKS, QPCT, ENSG00000285925, ATL2, EPCAM, CCDC88A, MDH1, WDPCP, UGP2, AC012368.1, LINC02245, LOC105369167, SNRNP27, MCEE, MPHOSPH10, INO80B, INO80B-WBP1, LINC01293, EVA1A-AS, ST3GAL5,
ENSG00000232504, REV1, LOC105373514, LIMS1, MTLN, IL37, RPL17P15, RNU4ATAC, ENSG00000265451, ACVR1C, TANK, AC104088.3, ATF2, MIR933, AC096649.1, NFE2L2, AC079305.1, MIR4437, ENSG00000289389, CFLAR, BMPR2, AC064836.3, MFF, MFF-DT, DGKD,
AC013726.1, AC124861.1, UBOX5, FASTKD5, PANK2, ENSG00000229539, ENSG00000252096, AL050403.2, SAMHD1, STK4, PCIF1, NCOA5, AURKA, CSTF1, AL357033.3, ATP5PF, AP001596.1, IFNGR2, ENSG00000288593, AC007731.3, CRKL, YPEL1, ENSG00000289489, ZNRF3, RTCB,
Z82244.2, Z82244.1, MYH9, TTC38, ITPR1, ITPR1-DT, SRGAP3, SRGAP3-AS4, TSEN2, TOP2B, MIR4442, STT3B, ENSG00000288926, ZNF621, C3orf86P, LZTFL1, KIF9, KLHL18, SMARCC1, ZNF589, LINC03143, GNL3, PBRM1, CPOX, RPN1,
ANAPC13, CEP63, ENSG00000288700, SLC25A36, ZBTB38, ATR, AC018450.1, DIPK2A, LOC101928105, GPR171, ENSG00000289409, LOC124900562, LAMP3, EHHADH, MIR5588, ENSG00000234076, SLC26A1, TMEM128, ENSG00000289032, STX18, STX18-AS1, MRFAP1L1, ABLIM2, ENSG00000290015, CPEB2,
N4BP2, ENSG00000205794, TMEM33, ENSG00000249771, ANKRD17, ANKRD17-DT, FRAS1, ANTXR2, ENSG00000284968, PDLIM5, EIF4E, AC019131.1, UBE2D3, CISD2, ARLN, JADE1, SLC7A11, MGST2, USP38, USP38-DT, ENSG00000251249, PPID, TMA16, CDKN2AIP, IRF2,
IRF2-DT, AC099343.4, MARCHF6, MARCHF6-DT, SUB1, PDE4D, KIF2A, ENSG00000288643, MAST4, ENSG00000229666, CENPH, ENSG00000280187, AK6, RAD17, TAF9, HEXB, FAM169A, JMY, AC123595.1, AC123595.2, ERAP2, MACIR, PDLIM4, SHROOM1, CXXC5-AS1,
NDFIP1, MIR3142HG, GABRB2, BOD1, CPLX2, MAML1, AC008443.9, TUBB2B, ENSG00000288840, SMIM13, H3C4, H4C5, H4C9, ENSG00000290032, ENSG00000290009, ZNF391, ZSCAN9, AL645939.4, AL645939.5, MICA, ENSG00000288587, CSNK2B, GPANK1, ENSG00000263020, ENSG00000204422,
ENSG00000255552, LY6G6D, CLIC1, RNF5, AGPAT1, SMIM29, SMIM29-AS1, ZNF76, HSP90AB1, CDC5L, GCLC, KIAA1586, EEF1A1, SH3BGRL2, SNX14, ZNF292, LOC124901355, MAP3K7, FOXO3, RWDD1, ENSG00000289304, ASF1A, SGK1, ENSG00000220412, HEBP2,
ENSG00000215878, ENSG00000229017, EPM2A, AL023806.1, TAB2, KATNA1, MTHFD1L, HSPA8P15, DCPH1, RMND1, CEP43, Z94721.1, ENSG00000272980, Z94721.3, AL606970.1, IGF2BP3, EVX1, EVX1-AS, FKBP14, PLEKHA8, CDK13, ENSG00000259826, ENSG00000279853, GTF2IRD1, HSPB1,
ABCB4, ZNF394, ZKSCAN5, ZKSCAN1, AGFG2, ENSG00000242154, TNPO3, TPI1P2, AHCYL2, LOC105375501, ENSG00000290319, ENSG00000271414, LUC7L2, PDIA4, CTSB, POLR3D, DUSP4, DDHD2, TACC1, KAT6A, ENSG00000271938, ENSG00000289603, THAP1, ENSG00000286837, ATP6V1H,
ENSG00000253173, AC062004.1, WWP1-AS1, NACA4P, ENSG00000250684, LINC02964, LOC124902022, AC083843.2, CHRAC1, EEF1D, TIGD5, RFX3, ENSG00000232104, ENSG00000288963, PLGRKT, SNAPC3, APTX, CCDC107, RMRP, SLC25A51, TLE4, UBQLN1, UBQLN1-AS1, PTCH1, SLC35D2,
ZNF367, TRMO, AL499604.1, MEGF9, ENSG00000236643, GOLGA1, RABEPK, MIR3154, IER5L, TOR1A, ADAMTSL2, EHMT1, ARRDC1-AS1, TMSB4X, ENSG00000238123, NDUFB11, RBM10, PIM2, OTUD5, ENSG00000288908, KDM5C, ENSG00000231643, ZCCHC12, TMEM255A, FUNDC2,
MIR200A, MIR200B, CDK11B, FO704657.1, NADK, GNB1, FAAP20, ENSG00000287828, ARHGEF16, LINC01134, ESPN, AL031848.1, KLHL21, ENSG00000238290, EIF2S3P1, ENSG00000227634, ENSG00000232912, H6PD, MASP2, DISP3, MAD2L2, ENSG00000276470, RNU5E-1, AL021155.5, MFN2,
AL096840.2, AGMAT, SRARP, EPHA2, ENSG00000227959, NBPF1, RNU1-2, BX284668.6, ENSG00000290122, UBR4, EMC1-AS1, ENSG00000240490, TMCO4, UBXN10, PLA2G2C, AL139254.3, PINK1, MIR6084, ENSG00000236936, ECE1, ZBTB40, ZNF436, ZNF436-AS1, AL109936.2, TCEA3,
PITHD1, ELOA-AS1, LYPLA2, LINC02800, NCMAP, ENSG00000264443, AL445648.1, CLIC4, MIR4425, LDLRAP1, AUNIP, AL033528.2, PAFAH2, ZNF593, C1orf232, HMGN2, AL512408.1, TRNP1, WDTC1, TMEM222, TAF12, AL360012.1, RNU11, ENSG00000289291, SRSF4,
MECR, PTPRU, TINAGL1, ENSG00000229167, RBBP4, TSLIG1, AK2, SMIM12, ZMYM1, CLSPN, THRAP3, MNMIP1, MANEAL, SF3A3, AKIRIN1, MACF1, MYCL, ZMPSTE24, ENSG00000259943, NFYC, ENSG00000272145, LOC100128362, AL391730.2, CTPS1, P3H1,
C1orf50, ENSG00000283580, ENSG00000288955, RNU6-880P, IPO13, ENSG00000288573, BTBD19, MUTYH, KLHL27, MAST2, STIL, CC2D1B, AL513218.2, COA7, ZYG11A, ECHDC2, ENSG00000230953, YIPF1, ENSG00000233203, LINC01767, C8A, C8B, MYSM1, JUN, LOC101926907,
ENSG00000290013, LINC02777, NFIA-AS2, KANK4, LINC00466, ROR1-AS1, JAK1, ENSG00000288804, SERBP1, LRRC40, SRSF11, ANKRD13C, LRRIQ3, FPGT, FPGT-TNNI3K, ST6GALNAC3, NSRP1P1, FUBP1, GIPC2, IFI44, SAMD13, SPATA1, GNG5, SYDE2, CCN1,
ENSG00000267561, LOC100421468, LOC100421465, LINC01140, GTF2B, ENSG00000229201, BRDT, RN7SL824P, ENSG00000223787, ENSG00000225297, BCAR3, ENSG00000224093, MIR760, AL049796.1, ABCA4, RWDD3, RWDD3-DT, PALMD, AL589990.1, PRPF38B, ENSG00000290126, GPSM2, CLCC1, AL356488.2, SCARNA2,
ENSG00000251484, SARS1, SORT1, GNAI3, ENSG00000290117, GNAT2, EPS8L3, STRIP1, LOC105378895, LAMTOR5, LAMTOR5-AS1, RHOC, LINC01356, PHTF1, DCLRE1B, AP4B1, OLFML3, ENSG00000225650, TRIM33, MIR548AC, MAN1A2, AL359915.1, LINC01780, PHGDH, PDZK1,
ENSG00000244619, CHD1L, LOC128071544, RNVU1-22, RNVU1-2, MIR6077, RNVU1-3, RNVU1-27, VPS45, ENSG00000285184, RPRD2, RN7SL473P, CTSS, LYSMD1, ENSG00000163156, PIP5K1A, SELENBP1, PSMB4, RNY4P25, SNX27, THEM4, S100A10, AL450992.1, IVL, ILF2,
SLC39A1, AL358472.4, UBAP2L, LTAP1, HAX1, SHC1, CKS1B, SLC50A1, DPM3, ASH1L, MSTO1, DAP3, YY1AP1, LMNA, GLMP, MIR9-1HG, BCAN-AS2, CRABP2, ARHGEF11, FCRL5, MNDA, OR10J2P, TAGLN2, KCNJ9, DEDD,
APOA2, NR1I3, AL592295.4, AL592295.5, FCRLA, MGST3, AL358115.1, FAM78B, POGK, TADA1, RPS17P6, POU2F1, MPC2, DCAF6, LOC101928565, AL031726.2, LINC00970, ENSG00000288139, KIFAP3, MYOCOS, VAMP4, METTL13, TNFSF4, KLHL20, ZBTB37,
GAS5, RABGAP1L, RABGAP1L-DT, MRPS14, AL590723.1, CRYZL2P-SEC16B, RALGPS2, ANGPTL1, ENSG00000289432, ENSG00000232750, ENSG00000228918, GLUL, LINC01686, DHX9, ENSG00000287808, APOBEC4, ENSG00000289581, NIBAN1, ENSG00000238061, IVNS1ABP, GS1-204I12.4, TPR, ODR4, RO60, UCHL5,
CDC73, AC105941.1, KIF14, DDX59, DDX59-AS1, INAVA, CSRP1, PTPN7, KDM5B, LOC105371689, AL592146.2, LEMD1, IKBKE, AC244034.2, RASSF5, DYRK3, DYRK3-AS1, YOD1, C4BPB, C4BPA, CD55, CD46, HSD11B1-AS1, C1orf74, UTP25,
AL356310.1, RPL23AP18, PACC1, AL592402.1, SMYD2, RRP15, EPRS1, BPNT1, ENSG00000270708, DUSP10, DEGS1, NVL, EPHX1, ACBD3, MIXL1, ZNF678, JMJD4, SNAP47, ARF1, ENSG00000271399, NUP133, ENSG00000223635, AGT, DISC1, MAP3K21,
AL355472.3, LOC124900421, LINC01132, LNCATV, ENSG00000258082, RPL23AP23, ARID4B, GGPS1, TBCE, LOC124904559, LGALS8, HEATR1, DESI2, TFB2M, CNST, ZNF670-ZNF695, ZNF670, PGBD2, WDR37, LINC00200, ENSG00000289994, AL513303.1, AKR1C4, LOC105376380, ASB13,
GDI2, AL596094.1, ENSG00000240180, LINC02642, ENSG00000230121, ITIH2, AL390294.1, SFTA1P, USP6NL, ECHDC3, MEIG1, NMT2, VIM, VIM-AS1, ENSG00000235020, MLLT10, COMMD3, COMMD3-BMI1, KIAA1217, LINC00836, APBB1IP, ACBD5, AL160291.1, ENSG00000215409, BAMBI,
RNA5SP308, MAP3K8, ENSG00000289412, ARHGAP12, ENSG00000217094, EPC1, ENSG00000228816, ITGB1, ITGB1-DT, PARD3, ENSG00000226386, CREM, ZNF37A, ENSG00000283930, LOC105378268, HNRNPF, ENSG00000230555, ZNF22-AS1, ZNF22, VSTM4, ASAH2B, AL589794.2, DKK1, PRKG1-AS1, MBL2,
CISD1, PHYHIPL, CCDC6, ARID5B, AC022387.2, MRPL35P2, HNRNPH3, PBLD, CCAR1, SRGN, AIFM2, SAR1A, NODAL, SLC29A3, LOC105378353, MIR7152, DDIT4, DDIT4-AS1, MICU1, ENSG00000231471, P4HA1, DNAJC9, ENSG00000288559, USP54, AC022400.4,
BMS1P4-AGAP5, GLUD1P3, BMS1P4, ENSG00000290737, C10orf55, AC063962.1, KAT6B, LRMDA, AC010997.2, AL731568.1, POLR3A, AL583852.1, ZMIZ1-AS1, PRXL2A, WAPL, WAPL-DT, BMPR1A, AC067750.1, SHLD2, GLUD1, AL138767.1, KLLN, MLDHR, AL157394.3, PANK1,
PANK1-AS1, ANKRD1, PCGF5, KIF11, EXOC6, ENSG00000232805, FRA10AC1, SORBS1, MORN4, AVPI1, ABCC2, DNMBP-AS1, SCD, ENSG00000231188, ENSG00000272933, ENSG00000166272, CYP17A1, NT5C2, STN1, COL17A1, AL731574.1, ADD3, ADD3-AS1, MXI1, AL360182.2,
SMC3, AL139120.1, ABLIM1, AL391425.1, WDR11, WDR11-DT, FGFR2, NSMCE4A, C10orf88, ENSG00000232334, CHST15, OAT, FAM53B, ABRAXAS2, FP565171.1, ENSG00000224758, PRAP1, RIC8A, IFITM1, PKP3, MIR210HG, IRF7, PIDD1, POLR2L, TSPAN4,
TOLLIP-DT, LSP1, AC132217.1, TSSC4, NAP1L4, ZNF195, RRM1, TAF10, AC107884.2, TRIM66, RPL27A, TMEM41B, IPO7, ENSG00000289518, LOC101928008, ZBED5, ZBED5-AS1, ENSG00000255400, AC013549.3, AC013762.1, PSMA1, PDE3B, SOX6, PLEKHA7, ENSG00000290957,
PIK3C2A, MRGPRX3, SAA4, LDHA, TSG101, ENSG00000289499, ENSG00000255270, NAV2, ENSG00000270607, FANCF, BBOX1, METTL15, ARL14EP, ARL14EP-DT, C11orf91, ABTB2, CAT, PDHX, APIP, CD44-DT, SLC1A2, TRIM44, API5, AC068205.2, HSD17B12,
LARGE2, PHF21A, MDK, F2, CSTPP1, DDB2, MADD, SPI1, KBTBD4, NDUFS3, MTCH2, FNBP4, NUP160, ZFP91, ENSG00000255073, FAM111A, MPEG1, LINC02739, ENSG00000255139, MRPL16, MS4A6A, MS4A4A, PTGDR2, TKFC, DDB1,
FTH1, ENSG00000279491, INCENP, AP002793.1, AP003306.1, LBHD1, UQCC3, TMEM179B, AP001160.3, RNU2-2, SLC22A9, PLAAT5, ENSG00000270269, RNU6-45P, STIP1, ENSG00000288852, ENSG00000289486, FERMT3, PRDX5, TRMT112, SLC22A11, CDCA5, ZFPL1, VPS51, TM7SF2,
AP003068.1, MRPL49, FAU, SPDYC, CAPN1, CAPN1-AS1, NEAT1, ENSG00000278050, ENSG00000278144, ZNRD2, ENSG00000260233, MIR4690, FOSL1, BANF1, EIF1AD, NPAS4, PC, ANKRD13D, CLCF1, ENSG00000256514, AP003419.3, GSTP1, NUDT8, C11orf24, LOC105369363,
SMIM38, LTO1, DHCR7, PDE2A, PDE2A-AS1, FCHSD2, RSF1, AAMDC, ENSG00000255115, ALG8, KCTD21-AS1, AP003128.1, PICALM, AP003059.2, CTSC, LOC101929174, ENSG00000280385, ENSG00000279454, TAF1D, BKGD, ENSG00000284057, ENSG00000250519, ENSG00000245552, SESN3, YAP1,
TMEM123-DT, ENSG00000281655, CASP4, AP003173.1, NPAT, FDX1, ENSG00000288097, HOATZ, PPP2R1B, DLAT, NNMT, NXPE2, LINC02703, BUD13, BUD13-DT, APOA5, LNC-RHL1, APOA1, IL10RA, JAML, UBE4A, IFT46, MIR4492, CENATAC, RPS25,
TRAPPC4, ENSG00000283704, VPS11, LOC124902769, POU2F3, TRPC6P5, SC5D, MIR4493, ENSG00000255045, RNU6-1156P, CHEK1, ENSG00000288907, RNU2-35P, DCPS, TIRAP-AS1, RNU6-874P, SNX19, ACAD8, THYN1, GLB1L3, ENSG00000289399, SLC6A12, LOC105369595, RAD52, ENSG00000289832,
ENSG00000250770, TIGAR, PLEKHG6, ING4, AC125494.1, PTMS, ENO2, C12orf57, RNU7-1, U47924.2, SLC2A14, ENSG00000290484, AC006581.1, A2M, CLECL1P, KLRD1, KLRC3, KLRC2, ENSG00000255641, MAGOHB, RNU7-60P, BORCS5, LOH12CR2, ART4, MGP,
PTPRO, AC073651.1, PIK3C2G, PLEKHA5, ETNK1, ETNK1-DT, RN7SL38P, ENSG00000247903, PPFIBP1, CCDC91, AC022364.1, DENND5B, AMN1, AMN1-AS1, ENSG00000252204, ENSG00000242314, FGD4, YARS2, AC087588.3, RPL7AP74, PRICKLE1, PLEKHA8P1, ANO6, ENSG00000273015, SCAF11,
LOC124902923, LOC124900322, AC121338.1, PFKM, CCNT1, DDX23, DRC2, RPL32P27, ARF3, ENSG00000272822, TUBA1C, ENSG00000258101, COX14, AC074032.1, LARP4, AC008121.2, SLC11A2, RNU6-1273P, SMAGP, SCN8A, KRT8, TNS2, SOAT2, SLC61A1, PCBP2,
HOXC5, MIR615, RN7SL744P, TESPA1, AC025162.2, CDK2, PMEL, AC025162.1, AC034102.8, ZC3H10, SLC39A5, CS, ENSG00000257303, APOF, SPRYD4, RNU6-343P, PTGES3, NACA, AC026120.3, MYO1A, INHBE, GLI1, MBD6, DDIT3, OS9,
CDK4, CTDSP2, AC078962.3, HMGA2, RPSAP52, HELB, AC022511.1, ENSG00000251301, NUP107, LOC100507250, SLC35E3, ENSG00000256678, ENSG00000289595, CPSF6, LYZ, CCT2, MIR3913-1, MIR3913-2, CAPS2, ENSG00000257839, NAP1L1, ACSS3, AC010201.1, ENSG00000139323, POC1B-GALNT4,
ATP2B1, ATP2B1-AS1, AC009522.1, LINC02391, NUDT4, ENSG00000257252, MRPL42, CRADD, NR2C1, METAP2, LINC02410, BLTP3B, CHPT1, AC010205.1, RPL9P24, PMCH, ENSG00000281344, PAH, UQCC6, RNU7-94P, TCP11L2, POLR3B, LOC124900324, RPL17P38, PRDM4,
FAM222A, TCHP, AC084876.1, ANKRD13A, ENSG00000280426, GPN3, FAM216A, TBX3-AS1, MED13L, MAP1LC3B2, SPRING1, RNFT2, TESC, ENSG00000258285, WSB2, SUDS3, LOC124903031, PRKAB1, RNU4-2, RNU4-1, SIRT4, TRIAP1, GATC, HNF1A, HNF1A-AS1,
KDM2B, ENSG00000256742, HPD, PSMD9, ENSG00000256950, AC069503.4, RNU7-170P, LINC02985, ENSG00000252192, ZCCHC8, AC127002.2, RSRC2, KNTC1, ENSG00000280138, RILPL2, ENSG00000286092, AC068790.3, UBC, MIR5188, AC079949.3, LINC02418, AC055717.2, ENSG00000279650, NOC4L, DDX51,
ANKLE2, GOLGA3, CHFR, ENSG00000236617, ZNF84, ZNF84-DT, ZNF268, ENSG00000233780, RPSAP54, RNU4-9P, SDAD1P4, MIPEP, PCOTH, CPAP, LINC00463, LINC01053, CDK8, AL160035.1, RPL21, ENSG00000234772, ENSG00000275294, LINC00543, ALOX5AP, ANKRD26P4, FRY,
ENSG00000237637, ENSG00000234535, SUPT20H, ELF1, WBP4, DGKH, AKAP11, ENSG00000230731, COG3, CPB2, LCP1, ESD, LPAR6, FNDC3A, AL161421.1, CDADC1, ENSG00000288743, CAB39L, SETDB2, ENSG00000277752, ENSG00000176124, RNASEH2B, ENSG00000233672, ENSG00000279677, UTP14C,
NEK3, MRPS31P5, TDRD3, LINC00395, ENSG00000285764, ENSG00000290963, BORA, MZT1, AL353660.1, AL139230.1, LMO7, LMO7-AS1, SLAIN1, SPRY2, MIR17HG, ABCC4, AL353581.1, GPR18, AL137139.2, TPP2, TNFSF13B, MYO16, ENSG00000229938, RAB20, ING1,
MCF2L, AL356740.3, LAMP1, UPF3A, RPS26P9, ANG, RNASE4, EDDM3B, NDRG2, AL161668.4, ARHGEF40, RPGRIP1, ENSG00000256221, TRD-AS1, TRDD3, ENSG00000211829, TRAJ48, TRAJ32, TRAJ31, TRAJ11, TRAJ10, DAD1, MMP14, LRP10, HAUS4,
MIR4707, CEBPE, BCL2L2, ENSG00000258887, DHRS4L2, DHRS4L1, DCAF11, NRL, EMC9, TINF2, ENSG00000289979, NFATC4, AL161663.2, HECTD1, ENSG00000258474, AL352984.1, RNU6-7, RPL23AP70, INSM2, ENSG00000289903, TTC6, LOC112268136, LOC100422334, SEC23A, SEC23A-AS1,
MIS18BP1, RPS29, RN7SL1, AL139099.1, KLHDC2, ENSG00000214900, DMAC2L, PYGL, LINC02331, BMP4, LOC124903317, FBXO34, FBXO34-AS1, TMEM260, CCDC198, LINC00216, DAAM1, AL133299.1, ENSG00000258563, TRMT5, SLC38A6, PLEKHG3, GPX2, AL133313.1, LOC107984709,
ZFP36L1, ACTN1, EXD2, LOC646548, AC004817.3, ENSG00000252839, ENSG00000258376, AC005280.1, ACOT6, PNMA1, MIDEAS, LIN52, ACYP1, ZC2HC1C, ENSG00000259687, ENSG00000289918, ANGEL1, ENSG00000243225, TMED8, SAMD15, ISM2, ALKBH1, SLIRP, NRXN3, CEP128,
ENSG00000275198, ENSG00000258446, ENSG00000278342, TC2N, CPSF2, NDUFB1, DDX24, IFI27L1, SERPINA1, ENSG00000289541, SERPINA11, SERPINA12, AL049839.3, AL356017.1, SYNE3, SYNE3-AS1, EVL, ENSG00000258982, AL132711.1, MIR654, MIR300, MIR376B, MIR376A1, LOC100128373, LOC124903387,
HSP90AA1, LINC02323, EXOC3L4, ENSG00000259374, ASPG, AC247036.1, ENSG00000259425, ENSG00000291163, TUBGCP5, GOLGA6L2, MKRN3, NSMCE3, SLC12A6, TSLIG3B, RASGRP1, LINC02915, LOC105370777, ENSG00000259409, INAFM2, ENSG00000251161, OIP5, NUSAP1, MGA, STARD9, GOLM2,
ENSG00000289277, SPG11, TRIM69, SORD2P, SHF, AC051619.8, AFG2B, SLC30A4, ENSG00000179362, RNU6-1014P, AP4E1, ENSG00000273674, MIR7973-1, MIR7973-2, AC020891.2, TMOD3, MAPK6, MAPK6-DT, AC023906.3, LOC107983981, CCPG1, PIERCE2, NEDD4, AC025271.3, AC084781.1,
ENSG00000278513, SLTM, ENSG00000288745, RORA, AC009560.1, C2CD4A, RPS27L, MIR422A, CIAO2A, CSNK1G1, OAZ2, RNU5A-1, IGDCC3, ENSG00000289992, MAP2K1, SMAD6, PIAS1, ANP32A, ENSG00000245750, ENSG00000289525, MIR629, AC009269.5, THAP10, LRRC49, PKM,
ADPGK, ADPGK-AS1, STRA6, AC090826.2, ARID3B, ULK3, FAM219B, PPCDC, ENSG00000187812, ENSG00000291009, UBE2Q2, TMEM266-AS1, SCAPER, LINGO1-AS1, SKIC8, AC090607.5, CTSH, ST20-MTHFS, ENSG00000288604, MIR549A, MESD, TLNRD1, ENSG00000277782, ENSG00000284709, MEX3B,
EFL1, SAXO2, RPS17, ENSG00000278013, ENSG00000284803, CPEB1, CPEB1-AS1, UBE2Q2P1, LINC00933, AC012291.2, AKAP13, ISG20, ENSG00000259699, MESP1, ENSG00000259441, MIR5094, NGRN, VPS33B, VPS33B-DT, AC068831.6, ENSG00000284946, AC012409.1, NR2F2-AS1, ENSG00000259275, LINC02251,
ENSG00000259579, LOC124903567, DECR2, RAB11FIP3, METTL26, MCRIP2, HAGHL, CIAO3, AC009041.4, UNKL-AS1, AL031600.2, MAPK8IP3, MSRB1, RPS2, ENSG00000255198, ENSG00000255513, SNORA78, TBL3, ENSG00000277602, BRICD5, E4F1, TBC1D24, AC106820.4, KCTD5, ENSG00000279901,
PAQR4, AC004233.1, AC004233.2, TNFRSF12A, CLDN6, IFT38, LINC01569, TFAP4, GLIS2, PAM16, VASN, DNAJA3, AC012676.3, ZNF500, ABAT, AC012178.1, ENSG00000261617, EMP2, GSPT1, SNX29, NPIPB2, AC007601.2, AC010333.3, LINC02186, AC026401.1,
RPS15A, AC138811.1, SMG1, ENSG00000260352, COQ7, COQ7-DT, ITPRIPL2, ENSG00000261427, SYT17, ENSG00000259925, TMC5-AS1, GDE1, GP2, ENSG00000263237, ACSM1, REXO5, ERI2, METTL9, AC005632.3, POLR3E, USP31, PLK1, RBBP6, TNRC6A, AQP8,
NSMCE1, NSMCE1-DT, IL4R, AC106739.1, SGF29, AC020765.2, SULT1A2, RABEP2, ENSG00000284685, AC009093.4, QPRT, KIF22, CDIPT, CDIPTOSP, AC120114.2, ENSG00000273724, SMG1P5, ZNF747, ZNF747-DT, ENSG00000261459, ZNF785, AC093249.2, ENSG00000288983, PRR14, FBRS,
ENSG00000260899, TMEM265, ENSG00000280211, VKORC1, ENSG00000255439, ARMC5, KRABD5, LOC388248, ENSG00000260782, SIAH1, N4BP1, ENSG00000289119, LOC105371240, RPL34P29, MIR6771, LOC124903770, LINC02128, AC009166.3, SOD1P2, ENSG00000261047, CHD9, RBL2, ENSG00000288801, ENSG00000280392, ENSG00000228695,
CES1P1, CES1, MT1X, ENSG00000259827, CCL22, RNU6-20P, SPMIP8, GINS3, AC009118.2, TK2, CKLF, CKLF-CMTM1, ENSG00000288854, TRADD, FBXL8, FHOD1, ATP6V0D1, ATP6V0D1-DT, ENKD1, C16orf86, NFATC3, SLC7A6, SNTB2, TMED6, ENSG00000259900,
CYB5B, NQO1, NQO1-DT, EXOSC6, ENSG00000260156, ENSG00000261348, TAT-AS1, SNORD71, ATXN1L, DHX38, TXNL4B, AC009075.1, ZFHX3, AC116667.1, ZNRF1, AC009054.2, ADAT1, CPHXL, WWOX, LINC01227, CMC2, CENPN, ENSG00000286221, C16orf46, ENSG00000245059,
GAN, ENSG00000289067, CMIP, MIR7854, OSGIN1, MBTPS1, ENSG00000260018, AC025280.2, ZDHHC7, GSE1, COX4I1, EMC8, FBXO31, MAP1LC3B, KLHDC4, AC126696.1, CA5A, AC138512.1, PIEZO1, APRT, SLC22A31, ANKRD11, TIMM22, CRK, PITPNA,
RILP, PRPF8, AC130343.2, MIR22, METTL16, ATP2A3, RN7SL774P, MYBBP1A, GLTPD2, ENSG00000280254, PSMB6, ENSG00000230201, TXNDC17, KIAA0753, LOC122526780, BACC1, ASGR2, ENSG00000289977, ASGR1, DLG4, DVL2, CHRNB1, CYB5D1, NAA38, ALOXE3,
AURKB, MYH10, ENSG00000230647, PMP22, LOC124903931, ENSG00000279660, AC002553.1, UBB, SNHG29, ENSG00000277108, SNORD49A, MPRIP, AC104024.4, ENSG00000278864, EPN2-AS1, B9D1, MAPK7, ALDH3A2, ALDH3A1, USP22, KSR1, LYRM9, ENSG00000266202, TNFAIP1, ENSG00000273171,
SARM1, VTN, AC015917.2, PROCA1, TRAF4, AC010761.2, AC010761.5, DHRS13, NUFIP2, SSH2, AC023389.1, NSRP1, AC104984.2, hsa-mir-423, MIR423, MIR3184, GOSR1, NF1, ENSG00000265118, LIG3, NLE1, SLFN12L, RASL10B, ENSG00000275688, CCL15
